SOX6 (SRY-box transcription factor 6)
Homo sapiens, ChEA3 tissue library, other lower GI

Content: genes co-expressed with the factor in samples of this tissue

Co-expressed genes (300):
DENND5B RP11-407N17.3 LRRC19 SULT1B1 LPGAT1 VPS13A ATP8A1 TTC39B PRKG2 PLD1 GLS FAM135A OAT SI NR5A2 MACC1 LY75 VPS35 MPP7 ELOVL7 APOB ADGRG7 UGT8 GK TFEC
EML4 SLC5A12 LCORL PLCXD2 APC LY75-CD302 CCDC68 LCOR CCSER1 GIPC2 STX7 ZNF91 HNF4G A1CF C5 SACK1B MBNL3 MAGI3 PANK3 SELENOP NEDD4L SSX2IP RAVER2 B3GALT2 ADD3
BMP5 SLC35D1 GOLGA4 NR1H4 MIA2 GCNT1 ENTPD7 GMFBP1 ZNF189 ARHGAP18 SEMA6D ACE2 PLA2G12A CXADR ANKS4B GAB1 RP11-112L18.1 DENND4C POF1B DOP1A PAG1 RP11-225N10.3 SLC2A2 GALC CAMK2D
RAPGEF5 PDE3A KB-1247B1.1 NBAS FAT1 ANO6 CASK SELENOI GPRIN3 CHCHD3P2 PRELID2 ATP8B1 ACVR1C ATP11B SEC24A BMP2K B3GNT5 DYRK2 GALNT1 MGAT4A CPS1 CDH17 KDM4C MRPL22P1 AGXT2
FLRT3 AGFG1 ALS2 MTTP RAD17P1 CEP350 SULT2A1 DENND1B CA13 GLCE GPR160 CUBN RABGAP1L COBLL1 PTPRK SAR1B AC011330.5 PCSK5 ERAP1 ABCA5 C1GALT1 NANOGP4 CCNG1 RP11-820K3.4 BACH1
ADGRG4 UBR2 PNPT1P1 SULT1E1 CILK1 SLC2A13 TDP2 UNC93A DMXL1 KCNJ16 PPIP5K1 HMGN1P20 F13B MYO6 SLC16A10 OCLN TRIM2 NIPAL1 AQP11 GDA AADAC ADAD1P2 FRK SGMS1 HEPH
CPEB4 EEIG2 ERBIN NRIP1 NR3C1 NFATC2 TRHDE TINAG RP11-575G13.2 CRYBG1 IGF2BP3 PROX1 CHRM3 PALS1 RP11-575G13.3 ARFGEF2 PIK3CB PDLIM5 CLCN5 RPS6KA3 CTNNB1 MEP1A NHSL1 ABCC2 LNX2
BCL11B RBM22P5 CARMIL1 DACH1 SLC17A5 CHPT1 AKAP9 CLIC5 RAB3IP PCNX1 NCOA4 REEP1 SLCO4C1 GUCY2C TDRD7 RNF128 TMEM144 ATL2 PRR5L SH3BGRL2 NR3C2 DSC2 RP11-1J11.1 CCNL1 SKIL
REEP3 RPS3AP39 TRBV29OR9-2 CYRIB LMBRD2 EPB41 DENND11 RP1-95L4.2 LTA4H SAMD5 MRO PLA2G12B BLOC1S6 PPARA SMLR1 CAMK4 ARHGAP5 CFTR MAF ACOX1 ZNF587B RP11-1415C14.3 FZD5 RP11-174F8.1 TRAF6
NELL2 MYORG RMND5A MB21D2 LRBA PLXDC2 CLRN3 N4BP2 ANXA2P1 AP5M1 KIAA1328 LIN7C GNS SEMA6A GCSAM ATP2B1 NT5C3A NANOGP6 MACIR XRN1 EFL1 SLC18A1 NET1 ARHGAP12 STX3
BTNL8 CROT DMXL2 GNG12 ASAH1 COL10A1 IPMK PLOD2 EPCAM PDK3 DSP ZDHHC4P1 OXNAD1 USP24 NDUFS1 TOM1L1 JMJD1C PHF3 BEND4 DAB1 ARL5A MUC13 NCOA1 RAB3C SLMAP
PUS10 FABP2 KBTBD11 MORC4 PCGF5 SLC46A3 SULT1C2 NDFIP2 MUSK SH3RF1 AHR ADAMDEC1 CPD IFNK BLTP1 ESRRG USP38 FARP2 GALNT8 LRPPRC KPNA5 RFX6 NECTIN3 SEC23A SNX2
